# positive regulation of flagellated sperm motility

Organism: Macaca mulatta
Source: Gene Ontology annotations
Aspect: biological process
Evidence codes: IBA biological aspect of ancestor; IEA electronic annotation

Any process that activates or increases the frequency, rate or extent of flagellated sperm motility.

Genes annotated directly (7):
- ADAM7 (ADAM metallopeptidase domain 7): involved in, IEA
- CFAP69 (cilia and flagella associated protein 69): involved in, IBA; IEA
- OR4M1 (olfactory receptor, family 4, subfamily M, member 1): involved in, IEA
- PRDM14 (PR/SET domain 14): involved in, IEA
- TACR1 (tachykinin receptor 1): involved in, IEA; IBA
- TACR2 (tachykinin receptor 2): involved in, IBA; IEA
- TACR3 (tachykinin receptor 3): involved in, IEA; IBA

Further genes annotated to more specific terms (3):
CCR6, DEFB1, IQCF1

Identifier: GO:1902093
Parent terms: is a positive regulation of cilium movement; is a regulation of flagellated sperm motility; is a positive regulation of cilium-dependent cell motility; is a positive regulation of reproductive process
Regulates: positively regulates flagellated sperm motility
Child terms with annotated genes: positive regulation of flagellated sperm motility involved in capacitation (3)
